Disease: Gamstorp-Wohlfart syndrome
Species: Rattus norvegicus
Database: Alliance of Genome Resources disease annotations
Description: A syndrome characterized by progressive weakness and atrophy of muscles in feet, legs and hands. In some patients the syndrome also causes decreased sensitivity to touch, heat or cold, particularly in the lower arms or legs.
Identifier: DOID:0050526
Synonyms: acquired neuromyotonia; AUTOSOMAL RECESSIVE AXONAL NEUROPATHY WITH NEUROMYOTONIA; autosomal recessive neuromyotonia and axonal neuropathy; continuous muscle activity syndrome; Continuous Myokymia; continuous myokymias
Parent terms: is a muscular disease; is a syndrome
Evidence codes: IEA electronic annotation

Associated genes (4):
- Hint1 (histidine triad nucleotide binding protein 1): implicated via orthology, IEA based on HINT1 (Hsa), HNT1 (Sce)
- Hint1l1 (histidine triad nucleotide binding protein 1 like 1): implicated via orthology, IEA based on HINT1 (Hsa), HNT1 (Sce)
- Hint1l2 (histidine triad nucleotide binding protein 1 like 2): implicated via orthology, IEA based on HINT1 (Hsa), HNT1 (Sce)
- Hint2 (histidine triad nucleotide binding protein 2): implicated via orthology, IEA based on HNT1 (Sce)
